Lymphoproliferative Syndrome 3
Homo sapiens, Rat Genome Database disease ontology annotations

Identifier: DOID:9009027
Synonyms: CD70 deficiency; CD70-RELATED CONDITION; LPFS3
Parent terms: is a lymphoproliferative syndrome
Evidence codes: IAGP association of genotype and phenotype

Genes annotated directly (1):
- CD70 (CD70 molecule): IAGP from ClinVar; IAGP from OMIM; IAGP from ClinVar PMID:25741868
